macropinosome (GO:0044354)
Homo sapiens, miEAA, GO Annotations indirect mature

microRNAs (202):
hsa-miR-548y hsa-miR-96-5p hsa-miR-526b-5p hsa-miR-375-3p hsa-miR-301b-3p hsa-miR-3689b-3p hsa-miR-3689f hsa-miR-6726-5p hsa-miR-576-5p hsa-miR-6815-5p hsa-miR-301a-3p hsa-miR-661 hsa-miR-5591-5p hsa-miR-6865-5p hsa-miR-323a-5p hsa-miR-548ak hsa-miR-6820-3p hsa-miR-200b-5p hsa-miR-340-5p hsa-miR-5004-5p hsa-miR-532-3p hsa-miR-193b-3p hsa-miR-6760-5p hsa-miR-24-3p hsa-miR-211-5p
hsa-miR-4793-3p hsa-miR-6832-3p hsa-miR-423-3p hsa-miR-548ar-5p hsa-miR-548am-5p hsa-miR-508-5p hsa-miR-9-5p hsa-miR-6741-5p hsa-miR-145-5p hsa-miR-3691-3p hsa-miR-936 hsa-miR-3689c hsa-miR-939-3p hsa-miR-548ae-5p hsa-miR-335-5p hsa-miR-548n hsa-miR-2116-3p hsa-miR-4756-5p hsa-miR-30b-3p hsa-miR-2114-5p hsa-miR-6777-5p hsa-miR-3689b-5p hsa-miR-6895-5p hsa-miR-3649 hsa-miR-19b-3p
hsa-miR-4649-5p hsa-miR-579-3p hsa-miR-150-5p hsa-miR-760 hsa-miR-149-5p hsa-miR-608 hsa-miR-3122 hsa-miR-5010-3p hsa-miR-4295 hsa-miR-4486 hsa-miR-548w hsa-miR-10a-5p hsa-miR-548ah-5p hsa-miR-4517 hsa-miR-7112-3p hsa-miR-32-5p hsa-miR-548c-5p hsa-miR-559 hsa-miR-374a-5p hsa-miR-6889-5p hsa-miR-5696 hsa-miR-1293 hsa-miR-4671-3p hsa-miR-4713-5p hsa-miR-6779-5p
hsa-miR-106b-5p hsa-miR-548aq-5p hsa-miR-6781-5p hsa-miR-1-3p hsa-miR-34c-3p hsa-miR-101-3p hsa-miR-335-3p hsa-miR-128-3p hsa-miR-140-3p hsa-miR-548as-5p hsa-miR-20a-5p hsa-miR-192-5p hsa-miR-4739 hsa-miR-218-5p hsa-miR-548a-5p hsa-miR-6827-5p hsa-miR-22-3p hsa-miR-92a-3p hsa-miR-3689a-5p hsa-let-7e-5p hsa-miR-519d-3p hsa-miR-133b hsa-miR-633 hsa-miR-548h-5p hsa-miR-3148
hsa-miR-30c-1-3p hsa-miR-541-3p hsa-miR-4477a hsa-miR-1224-5p hsa-miR-4300 hsa-miR-4509 hsa-miR-21-5p hsa-miR-143-3p hsa-miR-7977 hsa-miR-4473 hsa-miR-93-5p hsa-miR-130a-3p hsa-miR-6748-5p hsa-miR-450a-1-3p hsa-miR-6720-5p hsa-miR-4751 hsa-miR-19a-3p hsa-miR-3913-5p hsa-miR-1224-3p hsa-miR-653-5p hsa-miR-4710 hsa-miR-548au-5p hsa-miR-3689e hsa-miR-324-3p hsa-miR-548ab
hsa-miR-8070 hsa-miR-887-5p hsa-miR-92b-3p hsa-miR-3666 hsa-miR-124-3p hsa-miR-2113 hsa-miR-4483 hsa-miR-3175 hsa-miR-4512 hsa-miR-376a-2-5p hsa-miR-6788-5p hsa-miR-1296-5p hsa-miR-383-3p hsa-let-7b-5p hsa-miR-6513-5p hsa-miR-6814-5p hsa-miR-7160-3p hsa-miR-200a-5p hsa-miR-3163 hsa-miR-548bb-5p hsa-miR-3164 hsa-miR-1197 hsa-miR-548j-5p hsa-miR-103a-3p hsa-miR-3689a-3p
hsa-miR-205-5p hsa-miR-454-3p hsa-miR-20b-5p hsa-miR-877-3p hsa-miR-548i hsa-miR-4284 hsa-miR-4286 hsa-miR-548d-5p hsa-miR-766-3p hsa-miR-1321 hsa-miR-6834-3p hsa-miR-654-5p hsa-miR-6801-5p hsa-miR-3162-5p hsa-miR-17-5p hsa-miR-548o-5p hsa-miR-215-5p hsa-miR-920 hsa-miR-3944-5p hsa-miR-193a-3p hsa-miR-548b-5p hsa-miR-181a-5p hsa-miR-4761-5p hsa-miR-6090 hsa-miR-1250-3p
hsa-miR-337-5p hsa-miR-6780a-5p hsa-miR-6512-3p hsa-miR-133a-3p hsa-miR-4485-3p hsa-miR-548ad-5p hsa-miR-374b-5p hsa-miR-3609 hsa-miR-7703 hsa-miR-107 hsa-miR-204-5p hsa-miR-155-5p hsa-miR-130b-3p hsa-miR-3662 hsa-miR-30c-2-3p hsa-miR-548ay-5p hsa-miR-2909 hsa-miR-6729-5p hsa-miR-6849-3p hsa-miR-4668-3p hsa-miR-1273h-5p hsa-miR-664b-3p hsa-miR-186-3p hsa-miR-548ap-5p hsa-miR-564
hsa-miR-7855-5p hsa-miR-4651
